Gene set: NUP188
Species: Homo sapiens
Database: Enrichr library huMAP
Set type: proteins that physically interact with the named protein or belong to its complex
Resource: http://proteincomplexes.org/

Genes (12):
- AAAS (aladin WD repeat nucleoporin)
- NUP155 (nucleoporin 155)
- NUP160 (nucleoporin 160)
- NUP205 (nucleoporin 205)
- NUP210 (nucleoporin 210)
- NUP214 (nucleoporin 214)
- NUP35 (nucleoporin 35)
- NUP43 (nucleoporin 43)
- NUP85 (nucleoporin 85)
- NUP93 (nucleoporin 93)
- SMPD4 (sphingomyelin phosphodiesterase 4)
- TMEM214 (transmembrane protein 214)
